microRNA set: UCUGGAU
Species: Homo sapiens
Database: miEAA, miRBase Seed family mature

microRNAs (2):
hsa-miR-4782-5p, hsa-miR-5706
